Organism: Homo sapiens
Source: GenCC gene-disease validity submissions

Genes (1):
- COQ4 (coenzyme Q4): strong (autosomal recessive, Labcorp Genetics (formerly Invitae)) PMID:25126051 PMID:25658047; supportive (autosomal recessive, Orphanet) PMID:25658047 PMID:26185144; strong (autosomal recessive, G2P) PMID:25658047

Disease: neonatal encephalomyopathy-cardiomyopathy-respiratory distress syndrome
Identifier: MONDO:0014562
